Gene set: mitochondrial gene expression
Species: Homo sapiens
Database: Harmonizome dataset GO Biological Process Annotations 2023
Link: http://amigo.geneontology.org/amigo/term/GO_0140053
Set type: biological process
Association: gene-biological process associations from curated gene annotations
Measurement: association by literature curation

Genes (104):
MRPL11, MRPL16, MRPL48, MRPS18A, MRPS18B, MRPL21, MRPL2, MRPL34, MRPS14, MRPL33, GFM2, MRPS30, MRPL57, MRPS15, MRPL44, MRPL58, MRPL3, FASTKD4, MRPS2, MRPL55, MRPL22, FASTKD3, MRPL9, MTERF3, MRPS17,
MRPS26, MRPL27, MRPS7, AURKAIP1, FASTKD2, MRPL50, MRPL10, MTG1, MRPL36, MRPS23, MRPL28, MRPL12, MRPL30, MRPL1, MRPL47, MRPL52, MRPL23, HARS1, MRPS6, CHCHD1, NDUFA7, MRPS11, TFAM, TEFM, GATC,
TWNK, MRPL53, LARS2, MRPL46, MRPL42, MRPS31, MRPS18C, MRPS10, MTERF4, GATB, MRPL19, DAP3, MRPS28, IARS2, FOXO3, MRPL20, MRPL35, MRPS27, FASTKD1, MRPS25, MRPL40, MRPL18, MRPS5, MRPS24, FASTKD5,
MRPS9, MRPS22, MRPL54, QRSL1, MRPS16, MRPL38, TFB2M, POLRMT, MRPL49, MRPL24, MRPS21, MRPL51, MRPS33, SLC25A33, MRPS12, MRPL37, MRPL45, MRPL41, PTCD3, RARS2, MRPS34, MRPL14, GADD45GIP1, FASTK, MRPL39,
MRPL4, MRPL17, MRPL43, MRPL13
